protein storage vacuole
Homo sapiens, Harmonizome dataset COMPARTMENTS Text-mining Protein Localization Evidence Scores

A storage vacuole that contains a lytic vacuole; identified in plants. (Gene Ontology, GO_0000326)

Set type: cellular component
Association: protein-cellular component associations from automated text-mining of biomedical literature
Measurement: association by text-mining

Genes (81):
- SMR3B (submaxillary gland androgen regulated protein 3B)
- GLB1 (galactosidase beta 1)
- TRAF3IP2 (TRAF3 interacting protein 2)
- CPPED1 (calcineurin like phosphoesterase domain containing 1)
- DDIT4 (DNA damage inducible transcript 4)
- HLA-C (major histocompatibility complex, class I, C)
- SLC12A8 (solute carrier family 12 member 8)
- EPO (erythropoietin)
- TNIP1 (TNFAIP3 interacting protein 1)
- ZNF816 (zinc finger protein 816)
- LCE3D (late cornified envelope 3D)
- SDHAF2 (succinate dehydrogenase complex assembly factor 2)
- WNT10A (Wnt family member 10A)
- ERAP1 (endoplasmic reticulum aminopeptidase 1)
- ASPRV1 (aspartic peptidase retroviral like 1)
- FBXL19 (F-box and leucine rich repeat protein 19)
- ASPG (asparaginase)
- PCP4 (Purkinje cell protein 4)
- ZNF787 (zinc finger protein 787)
- GPHA2 (glycoprotein hormone subunit alpha 2)
- TRAPPC8 (trafficking protein particle complex subunit 8)
- AEN (apoptosis enhancing nuclease)
- HLA-A (major histocompatibility complex, class I, A)
- IFNLR1 (interferon lambda receptor 1)
- ALB (albumin)
- AFF3 (ALF transcription elongation factor 3)
- TSPO (translocator protein)
- KDELR1 (KDEL endoplasmic reticulum protein retention receptor 1)
- NLRX1 (NLR family member X1)
- CCL22 (C-C motif chemokine ligand 22)
- TNFAIP3 (TNF alpha induced protein 3)
- RNF13 (ring finger protein 13)
- RNF6 (ring finger protein 6)
- CCL17 (C-C motif chemokine ligand 17)
- DEFA5 (defensin alpha 5)
- SLC36A4 (solute carrier family 36 member 4)
- LGMN (legumain)
- COG6 (component of oligomeric golgi complex 6)
- CCL27 (C-C motif chemokine ligand 27)
- IL31 (interleukin 31)
- PDE9A (phosphodiesterase 9A)
- MICA (MHC class I polypeptide-related sequence A)
- HRAS (HRas proto-oncogene, GTPase)
- OR2AG1 (olfactory receptor family 2 subfamily AG member 1)
- HLA-E (major histocompatibility complex, class I, E)
- MAL2 (mal, T cell differentiation protein 2)
- IGLV7-43 (immunoglobulin lambda variable 7-43)
- IRAK3 (interleukin 1 receptor associated kinase 3)
- PBK (PDZ binding kinase)
- IFIH1 (interferon induced with helicase C domain 1)
- HMOX1 (heme oxygenase 1)
- LCE3B (late cornified envelope 3B)
- LCE3C (late cornified envelope 3C)
- CNOT8 (CCR4-NOT transcription complex subunit 8)
- DEFB1 (defensin beta 1)
- P4HB (prolyl 4-hydroxylase subunit beta)
- LMX1B (LIM homeobox transcription factor 1 beta)
- SCAI (suppressor of cancer cell invasion)
- REL (REL proto-oncogene, NF-kB subunit)
- SULT1A4 (sulfotransferase family 1A member 4)
- GIPC1 (GIPC PDZ domain containing family member 1)
- FRS2 (fibroblast growth factor receptor substrate 2)
- GJB2 (gap junction protein beta 2)
- PGC (progastricsin)
- SEC63 (SEC63 protein translocation regulator)
- SERPINB8 (serpin family B member 8)
- GCH1 (GTP cyclohydrolase 1)
- SMUG1 (single-strand-selective monofunctional uracil-DNA glycosylase 1)
- SH2D3C (SH2 domain containing 3C)
- BCKDHA (branched chain keto acid dehydrogenase E1 subunit alpha)
- SULT1A1 (sulfotransferase family 1A member 1)
- MGAM (maltase-glucoamylase)
- TP53INP1 (tumor protein p53 inducible nuclear protein 1)
- IL12B (interleukin 12B)
- MSX1 (msh homeobox 1)
- GZMM (granzyme M)
- MMP2 (matrix metallopeptidase 2)
- ACTB (actin beta)
- SORD (sorbitol dehydrogenase)
- GBA1 (glucosylceramidase beta 1)
- FURIN (furin, paired basic amino acid cleaving enzyme)
